microRNA set: NONHSAG042706
Species: Homo sapiens
Database: miEAA, NPInter mature

microRNAs (10):
- hsa-miR-1298-5p
- hsa-miR-182-3p
- hsa-miR-21-3p
- hsa-miR-23a-3p
- hsa-miR-23b-3p
- hsa-miR-23c
- hsa-miR-299-3p
- hsa-miR-302d-3p
- hsa-miR-382-5p
- hsa-miR-590-3p
